Kinase: PRKDC (protein kinase, DNA-activated, catalytic subunit)
Species: Homo sapiens
Database: KEA3, STRING library
Content: functional partners from STRING

Associated proteins (2415):
JUN, ALB, FOXD4L3, CDK6, NCOA6, MYL5, MAPK14, MAPK6, RABGEF1, POLG, FANCD2, RAF1, RPS6, VPS41, ILK, RAG2, IQCB1, NUP205, ACTL7B, LLGL1, RASL10A, LPIN3, PI4KA, RASD1, NSD2,
ISG15, NABP2, RRAS2, HDAC4, NUP214, UPF3B, BUB3, TIPRL, VRK1, SPATA21, SETD7, H2AC8, AHI1, H4C2, WDFY1, CDC5L, CDC7, RHOT1, NCF1, CIB3, TAF12, RECQL4, LIG1, MOS, RAC3,
GUCA1B, EFCAB9, PPP1R10, OAS3, NF1, ZNF518A, MYD88, ARHGAP11A, GCN1, CDK3, DNTT, HDAC7, STK35, GNL3, CASP2, SKI, ERC1, OCM, RIOK1, PIAS4, HPRT1, NCBP2, XPNPEP3, DHFR, ERBB3,
FBP1, CD38, RRM2, SRRM1, PPP2R1B, FOXS1, EPHA3, ARL1, CALM1, USP3, ZNF680, PAICS, ABRAXAS1, UGT1A8, ARL4D, KIF7, DUSP8, DIS3L, ATAD2, ACTR3C, SETDB2, UBQLN4, MEA1, CWC27, RAI1,
NUP107, TDP2, CDK1, DYRK2, PGR, NEIL2, MAF1, FLNB, PTTG1, ITSN2, POLN, CCNC, STK38L, PPP1R12C, TRPS1, PTPN13, SUV39H1, ATMIN, ORC5, HECTD2, RASL11A, GOLPH3, KIFC3, ERN2, NCOR2,
PAX5, WDR18, IVL, ERCC3, TESK2, NR4A1, H4C5, EML1, TESK1, PAAF1, TNFSF4, DUT, RAB25, DCTPP1, SIRT1, PLCL2, PDS5B, VPS52, HPCA, FKBP2, XAB2, SAMD1, HDAC11, JADE1, RAB11FIP3,
ITPKA, CASKIN2, PLCB1, RASL12, ITSN1, SRSF10, WWTR1, WEE1, ZBTB16, MX1, VAPB, SETX, NCALD, PKN1, FKBP3, H4C12, FOXC2, HSPA9, FOXR1, EPC2, IFT122, FOXN3, MED1, ADPRS, DUSP2,
SFN, ZIC2, EIF4G3, CUL5, POT1, GUCA1A, XPO1, MBD4, UGT2B17, VPS11, WDR72, UBE2N, BRCA2, DNA2, ALK, CLTC, USP27X, USP22, RAD17, FZR1, CCNG2, ACD, FBH1, DUSP10, DBF4,
CPLANE2, BUB1B, RPL12, NR1H4, FOXG1, SAMD9L, FOXN4, STK32C, CHUK, PIAS1, PASK, DDB2, SPG11, DMXL1, PLG, PHF7, CCNA2, MSH6, CUL1, LRRK1, WDR5, RECQL, WDSUB1, IRS2, CDA,
KIF13A, PARG, CD22, PLCD3, TESC, NUP98, MYH2, CDC25B, FKBP10, RAB39A, TADA2B, ATP23, TGFBRAP1, MPHOSPH8, PPP1CB, CASP7, AIF1L, ABTB1, MATK, ANXA5, HSPA5, CHRNA1, BBC3, IRAK4, EGFR,
POTEC, POLR3B, DIRAS2, SETD1A, LCAT, HNRNPU, MAP2K7, WT1, STK38, PLA2G15, ANKRA2, RELA, DDB1, GTF2H3, PPP4R3A, NOP56, NWD1, HSPA4, CDKN3, GPN2, TGFBR2, APLF, PLK3, PHIP, RPS6KB1,
EPHA7, MROH2B, FHIT, HMGB3, RIGI, CCNB1, NCAPG2, PAXX, WDR76, ACTL10, CABP5, VAPA, ZNF746, PTPRC, CPSF1, POTEM, H2BC1, IP6K3, ZMYND15, PAXIP1, CDKN2B, KDR, WIPF1, RICTOR, RCC1,
DGAT2L6, MYH15, MYH13, UGT2A2, FNTA, TGFBR1, PPP2R5D, AGO2, FKBP1B, AKT2, SRPRB, VPS13D, RAP1B, EPHA1, HMGA2, NCS1, SETBP1, PLEKHA5, LPAR4, H2AB1, RUVBL2, RUVBL1, PPAT, PNP, SMYD1,
USP30, PSMC3IP, OSBPL10, CDKN1C, MAP3K10, MYO16, EXO1, GRB2, PPP1CA, NFKBIA, NUP37, CETN3, ZNF697, LTBR, BCL2L11, RANBP1, TDG, DICER1, GATA6, CUL4B, PRKAR1B, SKP1, FOXD1, CHD3, SNX12,
PFKP, BAZ1B, KIF15, ITPKC, CHFR, DHX15, SMARCA4, CDC25C, SLC2A13, FAAP100, ZBTB1, E4F1, UGT1A4, IL4, RHEB, IGF1R, NR4A2, LIN54, MYBL2, SHPRH, FGFR1, UGT2B15, RCL1, GREB1, DDX56,
BAG3, MAPK11, PIK3C2B, TNF, UGT1A7, WDR48, GAPDH, RAG1, BCL7A, SNX1, LYZ, ABCC8, MAU2, IRAK1, ACVR1B, ANKHD1, RYK, UGT2B11, KLF4, HFE, EHD1, SYNJ2, PITPNB, CAT, DUSP12,
PDPK1, JAZF1, CSNK2A2, MRGBP, SF3B5, PRKCZ, SIRT5, GRAP2, ARL5B, CDK12, GIGYF2, FAAP24, SIRT6, HNRNPA2B1, RET, TIPIN, DNMT3B, NANOG, DUSP19, CDC14B, JAK3, ZNF574, EFCAB13, CHD5, MROH1,
SMYD5, EBI3, H3-4, REC8, USP11, UBA52, SETD1B, FOXL1, SUZ12, RAP2B, CDK14, BAZ2A, SP100, BCLAF1, KAT8, HELLS, ASAP1, RHBDL3, RPTOR, ZFP42, DUSP28, SP140, PTK6, AKTIP, FOXD4L1,
DNMT1, RAB39B, DEPDC1, RNF144A, BPTF, RERE, TSHR, SYTL1, PPRC1, MAPK7, RERGL, PRPF19, H2AC25, RAI14, PSMD5, ZGRF1, PIM3, RCOR1, RPS11, EIF4EBP1, XPA, UBE2Z, VPS16, ACTA1, HMGA1,
CALN1, TRIB1, KMT2C, UGT8, IGBP1, CREBRF, POLR2A, FMN1, FBL, PCBP4, ARF5, SNX3, VPS13C, CHCT1, NPAT, DSTYK, CDC42, DUSP26, CDK4, PIK3R5, ANKRD49, BCL6, TRIP13, SLX1A, YTHDC2,
SMG7, ARL16, ZMYND19, XPC, KIF26B, PRMT5, FRK, SESN1, FBP2, CCNE2, UBE2E1, AR, THOC6, FOXF1, MCM6, WAS, VPS39, NCAPG, RUFY1, SNX11, RCVRN, OPRD1, PML, BMPR2, RHOQ,
SGK3, MCM8, BIRC5, EGF, PRKX, BRWD3, ARF3, GTF2H1, TSEN54, RIPK4, ABCE1, UGT2B28, SLC5A8, TNNC2, TCF20, MYL6, JAK2, CBX1, TNNC1, PPP4C, TERT, STXBP5, FOXA1, CENPF, ECT2,
YWHAE, NONO, SMYD3, TLK1, CALML4, MYL7, SMYD2, KIF3B, LIFR, RAB11A, NIPSNAP2, H2BC5, RBL1, DHX38, KRAS, EIF4E, CCNI2, GAK, MYH10, NEIL3, NCOA3, DAPK3, PPP1R42, FKBP6, SF3B1,
MCM9, FOXH1, SMG8, FIG4, ACVRL1, RBX1, SYK, RTEL1, ERCC6L, DUSP23, CTNNBL1, SBF2, FBXW7, STAG2, DUSP15, ITGAM, MYH7, CDC42BPB, GANC, MEX3C, PABPC1, UGT1A9, CALU, MYL12B, PPP2CA,
EFR3A, RPL7A, CUL4A, PLK1, CNTNAP1, TRMT2B, ATP2A3, E2F3, TRIB2, TELO2, POMK, DUSP6, ACTRT2, ZMPSTE24, PTP4A3, SSH1, ERCC8, H4C16, KMT5A, EIF2AK1, KNTC1, ARHGEF28, ATRIP, MAP3K2, SLC7A9,
TAF6L, RAD51B, UBA2, EML2, MAP2K2, OASL, HELZ2, HEATR5B, RAD54B, WDR90, TBL1XR1, H4C13, ING2, KAT7, ATP5PB, HARS2, MAPRE1, TFF1, MTF1, WWOX, PPP2R2A, KCNIP3, BIRC6, PRDX1, APAF1,
FANCF, ANKRD61, UBE3A, XRCC2, POLR1B, G2E3, GATA1, PPP4R2, SNAP23, IFT80, AFG2B, GINS1, EML3, TDP1, CFLAR, CCNH, CDKN2A, KAT5, CCNE1, FOXI2, H2BC15, POTEF, FAN1, RRAGD, CD81,
CCT5, LYN, CTCFL, AMHR2, MLH1, NIPBL, MSL3, TAF1L, RFX7, GADD45G, KCTD5, RAB11FIP4, MAPRE2, ING1, RAD21L1, CBX5, OSBPL9, WDR17, RELB, ACTG2, NTHL1, NRAS, IGHMBP2, CDC73, RRS1,
ANLN, ARL17B, SF3A3, YEATS4, FOXJ1, DNAJC27, ANKK1, CDK15, NEDD4L, NPLOC4, SNRPG, GAS7, APRT, TOPBP1, ANKRD27, RAD52, AFP, ZNF526, STK11, EMD, ROCK2, USP44, SLC6A7, XPO5, PRRC2C,
RND2, MARK2, ORC3, UGT1A5, CHP1, ETF1, BRD2, SAP25, NUCLEOLIN, PRKCD, AP2B1, CD4, ARL5A, EFL1, H3-7, HDAC1, SOD2, ASF1A, EEPD1, MYL11, SETD2, KDM4B, UNK, MYL9, RHOBTB3,
ETS1, MON2, E2F6, IRAK2, BRD3, EHMT1, TRIP12, ILF2, RAC2, BECN1, ATL2, CDC45, SSRP1, DMAP1, TCERG1, HSF1, CHD1L, ATXN2, UBC, TAF7, EME1, LYST, OGT, SIRT2, HELQ,
FOXJ2, A1BG-AS1, CYP1A2, RAB14, ACVR1, YES1, MYL3, VEGFA, CKAP5, ATP2A1, TSC2, UPF1, RFC1, TPR, H3-3A, ZFAND4, SACM1L, H2AC15, PI4K2B, MAPK15, KAT2A, STXBP5L, ARHGEF1, PLCH2, PLCB3,
CXCL8, CALR, MRAS, ARFGEF2, KIFC1, MND1, NOTCH1, MAP3K21, BUB1, CD40LG, SAE1, CTCF, TNFRSF10A, UGT2A3, IP6K2, TSC1, CD44, GTF2I, UBTF, RRAGA, ROCK1, CUL3, RAB42, SESN2, FOXD4L4,
TERF2, MSH2, RAD50, HERC3, H4C14, BRCC3, SFPQ, AWAT2, XRN1, TAF7L, ARL4A, PKN2, OCM2, TIMELESS, EIF3CL, PLCG2, ORC4, DCAF10, TUBA1A, PIP4K2B, IARS1, LPIN2, ARHGEF26, PTK2, MYL6B,
ALKBH3, POTEG, PRKACB, H2AC17, SUMO1, C1D, PLCB4, CTPS2, IPMK, EHMT2, TRAPPC9, OSBPL5, UGT1A10, HECW2, GMPS, HNRNPAB, FKBP9, HERC4, TPX2, CDC42BPA, POLM, ERCC6, ANKRD17, KIF6, DOCK4,
GRK6, RMI1, PSMD14, PDX1, RANBP2, KIF4A, POLL, RFC5, POLR1A, MAP3K1, PHF21A, MYOD1, UCK2, H1-0, ACTRT1, MAP3K19, MTRNR2L5, MUTYH, PHLPP2, MAPK4, TMEM258, CUX1, CDC42BPG, NBAS, PPP2R2B,
HUS1, MAD2L1, RHOH, RASL11B, UBE2V2, KIFC2, FIGNL1, EFCAB7, YY1, PTPDC1, PPP2R2C, PIK3C2A, RAD21, RAD23A, CABIN1, KIF19, IL7, ARL3, RTRAF, PPP4R3B, SKIC2, ATXN2L, LAMA2, KIF2C, ARF1,
PRKCQ, CDC20, VPS18, KCND2, SMARCC1, FANCE, TRA2B, ING3, RASSF1, CIB4, ADA, STAMBP, H2BC3, ARF6, TEN1-CDK3, KDM1A, CHD6, EXO5, ZNF217, MDM2, TINF2, ERCC6L2, MOGAT1, DDX60, RRP1B,
ATR, JUP, STAT3, UBR2, H3C6, PUF60, RPA4, CHD7, NCF4, WRN, AGAP2, MBP, HEATR5A, NGEF, UIMC1, ENY2, MROH8, GLI2, H2AC16, UBL4A, RPS6KA6, GNA12, MYL2, EIF3D, WWP1,
RHOU, CXCR4, TSSK3, DUSP3, POLE, EP400, EFCAB11, CLSPN, POLI, CCT6A, MYH11, PPP2R1A, BMPR1A, CHAF1A, GTSE1, NSMAF, PHGDH, MYH4, KIF1A, PIP5K1C, ARL9, LMNA, POTEH, ASCC1, ESR1,
CDH1, FOXO4, FLT3, TNS2, JUNB, CTR9, SEC13, H4C4, PDIK1L, KIF27, CALB2, MAP3K7, SYNGAP1, RHOG, KDM6B, PRRT2, ERBB2, SOD1, TBL2, AP1B1, MCPH1, SLC2A6, CD79A, EFR3B, DMXL2,
ARHGAP36, IKBKE, NTRK3, MED13, TBK1, ARFGEF1, ORC2, CHD4, RFX8, VSNL1, NPRL3, NUDT5, DUSP22, MGMT, BCKDK, GATA3, MEIOB, PLD2, VCP, RIF1, ULK3, H4C9, PLCH1, EPCAM, AKT1S1,
NOG, CRADD, FOS, NHEJ1, SBDS, RAB12, ETAA1, MAP2K5, MCM5, METTL1, PMS2, MED23, RHOV, VPS13A, JAK1, RPA1, HNRNPM, H4C8, HDAC2, TYMS, WDR33, FOXD4L6, MAST1, HOXB7, E2F1,
LMO2, ASCC3, ATAD5, HTT, SMARCAL1, H1-1, ACIN1, CHRND, ENSA, DIRAS1, SEC63, ARL6, PMS1, ACTR2, NLK, ATP6V0A4, XIAP, CALB1, DCLRE1B, PIKFYVE, CABP1, CPSF3, UGT1A1, TPTE, IRS4,
TNFRSF1A, FOXP2, POLK, STYXL1, RBSN, LRPPRC, SHANK1, TRIB3, KIF1C, STING1, GINS2, UCN, CETN2, NEDD4, UBE2K, KCNIP2, RBM25, FOXA2, RAP1A, AWAT1, DDX46, CD34, FKBP15, HAP1, RRAGC,
GATA4, MSH4, ATL3, EIF4E2, RIT1, IFT172, PRPF8, SRP54, RHOD, ILF3, LRRK2, CDK2, DKC1, CDC20B, DIS3L2, CALML3, GSK3A, ATN1, FOXF2, ATG2B, ARL11, HNRNPUL1, PIK3R2, KIF9, CD79B,
BRD4, NHP2, DMPK, PLCG1, TCF3, IDE, ATP6V1B1, VPS54, RAP2C, ACTR1B, HMGB1, PDK2, GSK3B, SUPT3H, AIRE, PIP5K1A, ITCH, ORMDL3, IKBKB, SNX10, UBE2B, FOXJ3, HUWE1, MAP1LC3B, ZRANB3,
E2F2, DUSP18, TADA2A, MYSM1, SLC66A2, ORC6, IL9, UGT3A1, MOGAT3, BRCA1, YWHAH, INS, PLD6, STRIP2, UBR5, RFX5, FOXC1, PIK3R3, CNOT12, RABL2B, NCBP2L, MBD5, ACTR3, POTEB2, PSMD7,
ZWINT, RAD23B, SMARCC2, TP63, HOOK3, H2AC20, IL6ST, DRC8, MED7, AICDA, RHEBL1, HIPK3, CDK16, APEX1, EIF3H, PECR, MCM3, G3BP1, LLGL2, PRKCE, H4C3, ACTBL2, TAF10, EP300, PLCD1,
PRIM1, EFCAB3, SMC4, UBD, TNKS2, ARL14, SLC2A8, AUP1, FYN, ATXN7L3, PLA1A, DMC1, AMPH, AHSA1, MYH8, HP, TOP2A, TNS1, RHOBTB2, NET1, ATG2A, CCND1, WDFY3, CLK2, MYH14,
ACTL8, CHEK2, FKBP7, NDC1, ARL8B, GEM, IGFBP2, RAP2A, PPM1D, ULK2, IRF3, IL2RG, MLST8, BRAT1, MAP3K4, LEP, PPP2CB, UPF3A, USP49, FOXA3, IRAK3, PKN3, ARL10, ATRX, SACS,
PPP3R2, MYO18B, MLLT1, PSMC1, ZGLP1, SLC5A12, CD8A, SMARCA2, NSD1, ACTR3B, CALM2, H2AX, ASF1B, SLC2A12, ACVR2A, WWC3, FGR, H2AC18, KAT6B, CCNA1, FYRD1, GANAB, HOXC4, AVIL, MYO18A,
ERAS, MLLT3, GADD45A, NSD3, KIF16B, CDC34, HDAC3, CRB2, RABL2A, ACTA2, HPGDS, KIF12, NCBP1, AKT3, REV1, EML5, PDS5A, TNS3, SGK1, PLSCR1, OSBPL11, FBXO8, NTRK1, BTAF1, OAS2,
IGF2BP2, ATP2A2, FUBP1, RGPD2, WDFY4, RNASE1, NEIL1, CDKN1A, MAD2L2, POLB, U2AF2, LIG4, FOXR2, SMARCAD1, CBFA2T2, PHLPP1, PRKAA2, PPFIBP1, CD72, UBE2E3, YWHAZ, AKAP8L, SNX30, EZH2, BARD1,
GOT2, NT5C1A, MFN2, MOGAT2, MYCN, RALA, LPIN1, ERN1, MX2, TWNK, TNKS, CKS2, UBQLN1, WDR37, CEBPD, PBK, APEH, SP1, KIF14, SETMAR, FOXN2, DUSP1, INSR, MGAM, NWD2,
E2F8, GUCA1C, CTNNB1, PPP6R3, RASD2, AP2M1, CLINT1, RAD9A, ZNF180, UBL7, ARHGEF16, NCAPD2, SNAI2, MCM2, ERCC1, TNNI3K, IL15, ZC3H13, MPND, ABL1, HMGB2, ETV1, THRAP3, PLCZ1, FER,
HCK, CSF2, NUP155, DDX17, POLQ, HEATR1, SMG5, BTK, ARL8A, ARHGEF6, UCKL1, PIP5KL1, PLCL1, FN1, NFKB1, ORC1, KIF20A, PRKAR2A, ABL2, HERC6, ALPL, BCL2L1, NOP10, MAP2K1, NOP58,
BCL3, PRDM10, INPP5F, ULK1, NTMT2, BTG2, SSH2, MCL1, CCAR2, MELK, MYH6, THOC2, IGHV4-38-2, PIK3CA, RIC1, MROH2A, MRE11, STK32A, CENPA, IGLL1, MAPKAP1, CDC6, FOXD4L5, DDX10, SF3A1,
FANCB, SNRNP200, ZNF404, FAF2, DEK, MOV10, WDR20, KIF21B, PAIP1, SIN3A, PIH1D1, PLSCR4, GATA2, POU2F1, PIP4K2C, GART, DHX58, HIF1A, FGFR2, HLTF, IL6, FANCI, TRRAP, PRKAR2B, MAPK12,
CCNI, HPX, CUX2, ING5, GATA5, RPA3, ATG9A, ATXN7L1, PKMYT1, NEK2, STK32B, PDK4, HPCAL4, GZMB, DAB2IP, IRF8, CCNB2, MYL1, ATG5, SOX18, NSF, NMRK2, YEATS2, MCM4, PALB2,
GPR180, ACTL6A, SLC22A12, DTNBP1, ARHGAP6, REM2, FANCG, RAB2B, ZNFX1, MROH7, MAP3K20, SUCLG2, BACE1, SOX2, RIPK3, PTPN4, SUPT16H, PHF11, OGG1, EIF4E3, PLEKHA7, DNAI4, ANAPC2, RPS6KB2, AFG2A,
KIF5C, PRKACA, DUSP7, TXK, L3MBTL1, POLR2G, MAP3K14, SGK2, MAPK9, SNRNP70, NTRK2, H3C1, ARHGAP11B, EIF4G2, FOXK1, SMURF2, HDLBP, EGLN2, DDX21, GEN1, SLC17A5, RPL26, CD40, UBAC2, RASL10B,
PHC3, PGK1, RPL4, KCNIP4, HDAC8, HPCAL1, E2F7, HGSNAT, GRAP, VPS53, NUDT1, PARP10, WDR41, DDX49, H2AC4, CACUL1, TADA3, ALDH2, LIMK1, CXCL10, ACTL7A, H4C15, KHSRP, FRYL, RAB2A,
ACTR1A, DEAF1, PIK3CB, TYK2, H2BC12L, PLD1, JUND, POLH, XRCC5, IL10, GLI3, PIK3R1, TPRKB, NASP, ETV6, RAB11B, ZSWIM7, TSSK1B, WASF1, SDHC, IKBKG, EPC1, DDX3X, SETDB1, LPP,
ARID2, TRIM31, CDS1, RNASEL, SHH, DTL, KIF5A, SLX4, RIT2, MOCS3, MYH1, HRAS, BIVM-ERCC5, HNRNPC, CDC14A, UBR4, TLR3, EFCAB6, RND3, SRPK1, PRPF3, CDK9, PRKACG, TAF5, ABCF3,
AURKB, FOXO3, HACE1, LEKR1, MFN1, POTEE, SHANK2, MUS81, RAD51C, SGF29, LIG3, KIF25, LMNB2, CDK7, DUSP16, SLF1, MLH3, FOXI3, ALOX15, FKBP1C, CD47, CLXN, MACROH2A1, UPK2, RFX3,
FLII, CIT, FANCA, DMWD, MLKL, PFAS, NOL11, CDC27, TNS4, MNAT1, ACTRT3, PINX1, ATL1, PLCE1, PTEN, H2BC17, KIF21A, ATAD2B, MAP3K9, DIRAS3, SUPT20H, KITLG, DUSP9, RRAD, RAD1,
COPS5, PTPN3, CT55, TCP1, E2F5, CALML5, KIF24, ATP6V1B2, USP10, ZAP70, NFKB2, RAC1, HARS1, HELB, PRKAR1A, H2BC9, ARF4, DDX1, MOSPD1, RTCB, NUMA1, KPNA2, RFXANK, PPP5C, DGAT2,
PPP2R5A, GNA13, SRP14, ATP2C1, MYL12A, PPP6R1, PLSCR3, CFAP44, ORMDL2, SNX7, MRO, ACTB, TTI1, TPTE2, WWP2, RACGAP1, DHX36, PRIM2, KIF5B, RNF40, TERF1, NIM1K, NES, SMG1, RAD51AP1,
SYNJ1, NSMCE2, SGO1, EML4, PEPD, EXOC4, FKBP14, HNF4G, SMC3, KIF11, CHD1, ATG3, SMC2, PIM2, CDCP2, ANKS6, CLDN14, ACVR1C, SKIC8, EFNA5, PPP2R2D, RFWD3, PDK3, UBE2E2, STAT1,
CABP2, MED26, PI3, FRMPD4, KIF3A, VPS8, STK40, TOP2B, IGF1, IRS1, ATXN7, RHOT2, FOXK2, DDX41, PHLDA3, SMARCA1, PIP4K2A, FOXL2, B2M, PVALB, MIB1, THEMIS2, RFC3, ACVR2B, UBR1,
UBE2A, TK1, CDC23, BLTP1, RAD51, CSNK2A3, CDK13, KMT2B, CDKN1B, MTOR, CDCA2, PARP1, TSSK4, BMPR1B, HNRNPK, HPR, MYH3, COPS6, MOSPD3, MYLK, CASP3, WIPF3, STAMBPL1, DOT1L, FGF2,
FOXP3, TMEM256, TAF5L, MCMDC2, ANKRD44, NUCB1, H2AZ1, ROS1, DUSP29, ANAPC1, FKBP4, POLD1, ASZ1, PLCB2, HECTD3, WDR7, TLR4, RAD54L2, MYL10, SCGN, RHOC, UVRAG, XRCC6, DNAJC6, PINK1,
BRIP1, HDGF, DUSP13B, UGT2B10, ASPM, CCNG1, COP1, HSPA8, TSSK6, UPF2, SUV39H2, CREB1, JADE3, RFX2, CCNP, BABAM1, DUSP5, BBS10, WDR59, NCOR1, TAF6, HSPA1A, ACTG1, XRCC4, RRAGB,
TBP, RPAP3, TAF9B, CHRNG, COL11A2, IGF2BP3, PARP2, NPM1, TRPA1, USP9X, FLNA, H2BC13, APTX, FEN1, RMI2, DCLRE1A, USP7, WDFY2, ARL13B, HECTD1, PSMA7, CCNB3, SMPD2, WDHD1, EPM2A,
PRM2, PPP1CC, UBE2V1, KDM4D, REV3L, PIAS2, MERTK, NPRL2, TBPL2, SNX2, PIP5K1B, ALOXE3, PKDCC, MEAF6, H2BC11, YWHAB, BRAP, SRCAP, COX6C, CDKN2D, TONSL, PI4K2A, RHOBTB1, CNOT1, MET,
ASH1L, CDS2, NBN, POLR2B, HCFC1, LTN1, PIWIL1, NUP153, PRF1, EIF3F, PTER, HERC2, ASB5, KCNIP1, ATG12, RPL5, TERF2IP, STYXL2, CDC25A, BLNK, IL2, UGT3A2, TP53BP1, SMYD4, CHP2,
FES, DDX51, FOXN1, AREL1, YBX1, FOXD4, UFD1, ARPP21, WEE2, CDT1, KIF4B, UCK1, SMG6, RPS3A, TRMT2A, RALB, POTEJ, E2F4, HDAC9, KIF18A, CTDP1, MAP3K11, CYCS, RHOB, RBM12,
FOXD3, FOXRED2, ELP1, ERCC5, LARS2, RFC2, H2AC13, RRM1, IP6K1, EML6, LACC1, HNRNPA1, PIDD1, CLIP4, SIRT7, XRCC3, PLSCR5, PREX1, TNK2, SPN, UBBP4, PTPA, GTF2H4, GTF2F1, KIR2DL4,
SMUG1, ACTR8, NFKBIB, SMC1A, CDKN2C, YWHAQ, CHD8, HELZ, CENPC, MAPK1, SPIDR, ANKS1B, RNF168, LIMK2, FOXO1, POTED, HECW1, SLX1B, ANKS1A, MAPK13, FKBP8, PLCD4, PSME4, CIB1, CD28,
INSRR, RND1, EZH1, KIF23, HSPA13, SMURF1, MYC, KIF22, MAP1S, TOP1, PRKG1, CHEK1, INTS8, USH2A, CALML6, ZNF736, CAMK2G, PPEF1, NUP50, TADA1, STN1, FOXM1, WDR81, PRKAA1, CALM3,
RHOA, SUPT6H, AKT1, SCAND1, NRDC, AIF1, STYX, SNW1, SWSAP1, RIPK2, NACA, TLR9, RRAS, GAPVD1, H2AB2, CCNJL, FASN, HNF4A, INO80, EGLN1, KIF13B, FOXO6, ITK, USF1, PCNA,
SLC2A10, SLC26A4, WARS2, KMT2A, ALKBH2, H2BC12, KIF20B, DUSP4, ARL4C, SP140L, ATG7, PPP6C, IFI16, RBBP7, CUL7, TBL1X, BMX, MAGI3, UGT1A6, SSH3, IL15RA, MCM3AP, ARL5C, PROM1, CGAS,
ENDOV, MORF4L1, STARD9, UBE2O, ANKRD46, PHB1, UBE2T, SPRN, CABP4, LIF, FOXE1, SRSF1, KMT2D, PMAIP1, TSSK2, ARHGEF3, ATP6V1F, KIF18B, NR3C1, RAB4A, MSH5, ATP6V0A1, RECQL5, SRF, KIF2A,
DDX11, KIF1B, HDAC5, TREX1, MCM7, RPA2, IGF2BP1, PBRM1, EPHB4, GPR3, ASPH, PHF21B, ACTL9, SEM1, PUM2, HSP90AB1, UGT2B4, VPREB1, AK6, CDK17, PIK3CD, DIS3, NEDD8, H2AC12, PGS1,
DDX60L, CIB2, THYN1, YWHAG, RNF20, H2AC6, SF1, DPT, CD3D, ARHGEF15, SMARCA5, FRY, UNG, LCK, SERTAD1, SAMHD1, NMRK1, KAT6A, MYH7B, USP1, ACTR10, ZNF521, PIK3C3, KIT, MIB2,
BLM, RAB4B, DUSP14, DHFR2, YARS1, CSNK2A1, YAP1, CCNO, PRR16, WIPF2, PISD, FOXE3, FANCC, UBL4B, MST1R, UGT1A3, H2AC1, LONRF2, MPRIP, H4C11, CABP7, CENPE, UBB, H2BC21, LRRFIP1,
FKBP11, SNX4, MYH9, ATP6V0A2, PRKCI, EIF4E1B, EP400P1, RAD54L, PHF6, IGFBP3, NCF2, MYL4, ARL17A, RPS27A, EME2, PRPF40A, DHX9, RAD18, STK24, CREBBP, SHC1, ALDH18A1, ACTL6B, OR52E4, H2AC11,
USP51, POLA1, H3-3B, SMG9, FAU, BAZ1A, SF3B6, MTERF3, ERCC2, RARA, TAF3, CHD9, EEF1A1, HNRNPL, BMI1, LTB, RIPK1, POTEI, IFIH1, RNF8, BRDT, PIF1, PPP3R1, CCNF, PNKP,
EXOC5, LMNB1, PREB, CTC1, TMPO, QSER1, HBB, DDX5, GRAPL, ACTC1, DCLRE1C, ARPP19, KIF2B, SUMO2, RBBP4, TTK, SNRPA, RHOF, SPRTN, CECR2, SIRT3, HAX1, ELAC2, WDTC1, KAT2B,
CASP9, EFTUD2, RERG, OSBPL8, TP53, H4C6, VHL, H1-2, HDAC10, NDRG1, RFX4, STRIP1, ERCC4, RHOJ, ITPKB, CASP8, FOXQ1, SMCR8, IGLL5, DCAF1, BAZ2B, KLK3, GNB1L, ESPL1, POLD3,
EIF2AK4, CYP2D6, RPIA, TBPL1, EIF2S2, WDR77, ATP2C2, MROH9, TMPRSS2, EMSY, ORMDL1, INO80E, WASL, SUPT5H, MDC1, DUSP21, USP32, KDM4A, REM1, TAF2, FANCM, AK2, EPHA2, KIF17, SNAI1,
ATM, SMC6, CETN1, ARL15, PLSCR2, RDM1, CBX3, FKBP1A, XRCC1, MOV10L1, KIF26A, SKP2, CSE1L, MDM4, HSP90AA1, ATCAY, HUNK, EGLN3, HDAC6, SRC, SIN3B, EIF3C, KDM6A, HPS3, PUM1,
EWSR1, ADCY10, UGT2B7, MAPK3, MSH3, FOXI1, TAB1, ING4, PDK1, XRN2, DZIP3, TTI2, AURKA, RFX6, MAP3K3, MAP3K5, EIF4G1, KIF3C, PPM1G, CDK18, SMC5, CDK8, H2BC14, RFC4, BRD8,
SURF2, RRM2B, HIPK2, APEX2, PRKCH, RAD51D, TEP1, VPS13B, CD19, EIF3A, TAF1, PPP6R2, MAPK8, CTLA4, BICRA, H4C1, COL4A2, UBE2I, H2AC21, PPFIBP2, NFKBIE, BRWD1, BCR, PIK3R4, CNBD2,
FOXD2, SPO11, WDR38, DSCC1, MMS22L, LHFPL6, PIM1, RNF4, TRIM23, SAFB, MAP1LC3A, PCLAF, ABCB1, TRIM28, MKI67, PARP3, CSTF2, STXBP6, STK17A, PIK3CG, CHTF18, SNRPB, ANKFY1, HMGN1, KHDRBS1,
FANCL, RBBP8, DNM1L, CCNB1IP1, PRKD3, H2AB3, SIRT4, GMNN, LTA, RPS6KA1, SNX8, POU5F1, MCM10, AXL, FKBP5
